# L-serine biosynthetic process

Organism: Pseudomonas aeruginosa PAO1
Source: Gene Ontology annotations
Aspect: biological process
Evidence codes: IBA biological aspect of ancestor; IEA electronic annotation; IMP mutant phenotype; TAS traceable author statement

The chemical reactions and pathways resulting in the formation of L-serine.

Genes annotated directly (7):
- PA0317 (hypothetical protein): involved in, IMP PMID:28827360
- PA1089 (hypothetical protein): involved in, IBA
- PA4960 (phosphoserine phosphatase): involved in, IEA; IBA
- PA5547 (hypothetical protein): involved in, IBA
- serA (D-3-phosphoglycerate dehydrogenase): involved in, IEA
- serC (3-phosphoserine/phosphohydroxythreonine aminotransferase): involved in, IEA; IBA
- thrH (phosphoserine phosphatase): involved in, TAS PMID:14699121; IBA

Identifier: GO:0006564
Synonyms: L-serine anabolism; L-serine biosynthesis; L-serine formation; L-serine synthesis
Parent terms: is a L-serine metabolic process; is a serine family amino acid biosynthetic process; is a proteinogenic amino acid biosynthetic process
